Gene set: Trachea-basal cell
Species: Homo sapiens
Database: Harmonizome dataset Tabula Sapiens Gene-Cell Associations
Description: basal cell from trachea associated with CL_0000646 (Tabula Sapiens)
Set type: cell type
Association: gene-cell type associations by differential expression of gene across cell types
Measurement: gene expression by RNA-seq

Genes (100):
- S100A2 (S100 calcium binding protein A2)
- CDH26 (cadherin 26)
- AQP3 (aquaporin 3 (Gill blood group))
- POU3F1 (POU class 3 homeobox 1)
- CYP2S1 (cytochrome P450 family 2 subfamily S member 1)
- ABCA13 (ATP binding cassette subfamily A member 13)
- GALNT5 (polypeptide N-acetylgalactosaminyltransferase 5)
- DGKH (diacylglycerol kinase eta)
- KCNC4 (potassium voltage-gated channel subfamily C member 4)
- TRIM7 (tripartite motif containing 7)
- OTX1 (orthodenticle homeobox 1)
- PTPRZ1 (protein tyrosine phosphatase receptor type Z1)
- DLK2 (delta like non-canonical Notch ligand 2)
- ZDHHC11B (zDHHC palmitoyltransferase 11B (putative))
- HAS3 (hyaluronan synthase 3)
- ADORA2B (adenosine A2b receptor)
- ALOX15 (arachidonate 15-lipoxygenase)
- GNAL (G protein subunit alpha L)
- KRT17 (keratin 17)
- LRRC4 (leucine rich repeat containing 4)
- TP73 (tumor protein p73)
- TBX1 (T-box transcription factor 1)
- STIM2 (stromal interaction molecule 2)
- PCP4L1 (Purkinje cell protein 4 like 1)
- PLEK2 (pleckstrin 2)
- RHBDL1 (rhomboid like 1)
- ITGA2 (integrin subunit alpha 2)
- MUC4 (mucin 4, cell surface associated)
- ITGB4 (integrin subunit beta 4)
- ITGA3 (integrin subunit alpha 3)
- CSMD1 (CUB and Sushi multiple domains 1)
- RASSF10 (Ras association domain family member 10)
- ABHD17C (abhydrolase domain containing 17C, depalmitoylase)
- CYP24A1 (cytochrome P450 family 24 subfamily A member 1)
- ARK2C (arkadia (RNF111) C-terminal like ring finger ubiquitin ligase 2C)
- NTN1 (netrin 1)
- GEN1 (GEN1 structure-specific endonuclease)
- LTB4R (leukotriene B4 receptor)
- ARHGEF5 (Rho guanine nucleotide exchange factor 5)
- CORO2A (coronin 2A)
- TP63 (tumor protein p63)
- FGFR3 (fibroblast growth factor receptor 3)
- TSLP (thymic stromal lymphopoietin)
- SOX2 (SRY-box transcription factor 2)
- RYR1 (ryanodine receptor 1)
- BLACAT1 (BLACAT1 overlapping LEMD1 locus)
- SEMA4B (semaphorin 4B)
- PITPNM3 (PITPNM family member 3)
- MMP10 (matrix metallopeptidase 10)
- LEMD1 (LEM domain containing 1)
- CD9 (CD9 molecule)
- WNT3A (Wnt family member 3A)
- PTPRU (protein tyrosine phosphatase receptor type U)
- SLC6A6 (solute carrier family 6 member 6)
- EYA4 (EYA transcriptional coactivator and phosphatase 4)
- CACNB4 (calcium voltage-gated channel auxiliary subunit beta 4)
- GCLC (glutamate-cysteine ligase catalytic subunit)
- ST6GALNAC1 (ST6 N-acetylgalactosaminide alpha-2,6-sialyltransferase 1)
- CELSR1 (cadherin EGF LAG seven-pass G-type receptor 1)
- NEUROD2 (neuronal differentiation 2)
- EYA1 (EYA transcriptional coactivator and phosphatase 1)
- LRP8 (LDL receptor related protein 8)
- MYO19 (myosin XIX)
- CLN6 (CLN6 transmembrane ER protein)
- ARHGEF16 (Rho guanine nucleotide exchange factor 16)
- HSD17B3 (hydroxysteroid 17-beta dehydrogenase 3)
- CD109 (CD109 molecule)
- CLSTN1 (calsyntenin 1)
- MIB2 (MIB E3 ubiquitin protein ligase 2)
- SOX21 (SRY-box transcription factor 21)
- LTB4R2 (leukotriene B4 receptor 2)
- IL33 (interleukin 33)
- RNF175 (ring finger protein 175)
- LAYN (layilin)
- ITGA6 (integrin subunit alpha 6)
- IL1RAP (interleukin 1 receptor accessory protein)
- RASSF6 (Ras association domain family member 6)
- DTX2 (deltex E3 ubiquitin ligase 2)
- MMP13 (matrix metallopeptidase 13)
- NOL6 (nucleolar protein 6)
- WNT9A (Wnt family member 9A)
- TBC1D2 (TBC1 domain family member 2)
- SIX2 (SIX homeobox 2)
- ABCC5 (ATP binding cassette subfamily C member 5)
- GSTP1 (glutathione S-transferase pi 1)
- PLP2 (proteolipid protein 2)
- DDB2 (damage specific DNA binding protein 2)
- SERPINB4 (serpin family B member 4)
- ARHGEF19 (Rho guanine nucleotide exchange factor 19)
- CENPW (centromere protein W)
- SLC15A2 (solute carrier family 15 member 2)
- ZNF440 (zinc finger protein 440)
- GLB1L3 (galactosidase beta 1 like 3)
- DDX11 (DEAD/H-box helicase 11)
- RAB38 (RAB38, member RAS oncogene family)
- MYOF (myoferlin)
- SHC1 (SHC adaptor protein 1)
- PLXNB1 (plexin B1)
- RNF17 (ring finger protein 17)
- FIGNL1 (fidgetin like 1)
